Organism: Danio rerio
Source: FishEnrichr library GO Biological Process 2018
Set type: genes annotated to a Gene Ontology biological process

Genes (13):
- otx2a (orthodenticle homeobox 2a)
- tyrp1b (tyrosinase-related protein 1b)
- atp6ap1b (ATPase H+ transporting accessory protein 1b)
- otx1 (orthodenticle homeobox 1)
- yap1 (Yes1 associated transcriptional regulator)
- atp6v0d1 (ATPase H+ transporting V0 subunit d1)
- vps11 (VPS11 core subunit of CORVET and HOPS complexes)
- smarca4a (SWI/SNF related BAF chromatin remodeling complex subunit ATPase 4a)
- wwtr1 (WW domain containing transcription regulator 1)
- otx2b (orthodenticle homeobox 2b)
- nsfb (N-ethylmaleimide-sensitive factor b)
- ctsd (cathepsin D)
- tyrp1a (tyrosinase-related protein 1a)

Set: retinal pigment epithelium development (GO:0003406)
